TMEM74 (Homo sapiens): relations recorded in curated interaction databases

TMEM74 interacts with ACP2 (BioGRID) [PMID 33961781]; ADAM22 (BioGRID) [PMID 33961781]; ADCY6 (BioGRID) [PMID 33961781]; APLP2 (BioGRID) [PMID 33961781]; AQP6 (IntAct/BioGRID) [PMID 32296183]; ARL17A (BioGRID) [PMID 33961781]; ARL17B (BioGRID) [PMID 33961781]; ARRB2 (BioGRID) [PMID 33961781]; ATG16L1 (BioGRID) [PMID 29048433]; ATG9A (BioGRID) [PMID 29048433]; ATP13A2 (BioGRID) [PMID 33961781]; ATP9A (BioGRID) [PMID 33961781]; BET1 (BioGRID) [PMID 33961781]; CACHD1 (BioGRID) [PMID 33961781]; CALML3 (BioGRID) [PMID 33961781]; CANT1 (BioGRID) [PMID 33961781]; CBX6 (BioGRID) [PMID 33961781]; CDK17 (BioGRID) [PMID 33961781]; CEP78 (BioGRID) [PMID 33961781]; CHST7 (BioGRID) [PMID 33961781]; CKAP2 (BioGRID) [PMID 33961781]; CSNK1D (BioGRID) [PMID 33961781]; CSNK1E (BioGRID) [PMID 33961781]; EPX (BioGRID) [PMID 33961781]; EXOG (BioGRID) [PMID 33961781].
TMEM74 interacts with FAM171A1 (BioGRID) [PMID 33961781]; FAM171A2 (BioGRID) [PMID 33961781]; FAM216A (BioGRID) [PMID 33961781]; FAR2 (BioGRID) [PMID 33961781]; FATE1 (IntAct/BioGRID) [PMID 25416956]; FUT8 (BioGRID) [PMID 33961781]; GOLGA2 (BioGRID) [PMID 33961781]; GOLGB1 (BioGRID) [PMID 33961781]; GOLIM4 (BioGRID) [PMID 33961781]; GOSR1 (BioGRID) [PMID 33961781]; GP1BB (BioGRID) [PMID 33961781]; GTSE1 (BioGRID) [PMID 33961781]; HCN1 (BioGRID) [PMID 30886335]; HGFAC (BioGRID) [PMID 33961781]; HOOK3 (BioGRID) [PMID 33961781]; IFNGR1 (BioGRID) [PMID 33961781]; IL1RAP (BioGRID) [PMID 33961781]; INTS7 (BioGRID) [PMID 33961781]; IQCB1 (BioGRID) [PMID 33961781]; KIDINS220 (BioGRID) [PMID 33961781]; KIF14 (BioGRID) [PMID 33961781]; KLRG2 (BioGRID) [PMID 33961781]; LACRT (BioGRID) [PMID 33961781]; LEMD2 (BioGRID) [PMID 33961781]; LEMD3 (BioGRID) [PMID 33961781].
TMEM74 interacts with LIME1 (IntAct/BioGRID) [PMID 32296183]; LMNA (BioGRID) [PMID 24623722]; LNPK (BioGRID) [PMID 33961781]; LRP10 (BioGRID) [PMID 33961781]; LRR1 (BioGRID) [PMID 33961781]; LSM11 (BioGRID) [PMID 33961781]; MAP3K7 (BioGRID) [PMID 33961781]; MARK2 (BioGRID) [PMID 33961781]; MARK3 (BioGRID) [PMID 33961781]; MCM10 (BioGRID) [PMID 33961781]; MFAP3 (BioGRID) [PMID 33961781]; MGA (BioGRID) [PMID 33961781]; MIB1 (BioGRID) [PMID 33961781]; MIB2 (BioGRID) [PMID 33961781]; MINDY1 (BioGRID) [PMID 33961781]; MIS18BP1 (BioGRID) [PMID 33961781]; MLF1 (BioGRID) [PMID 33961781]; MRM2 (BioGRID) [PMID 33961781]; MS4A13 (IntAct/BioGRID) [PMID 32296183]; NBR1 (BioGRID) [PMID 33961781]; NDUFS4 (BioGRID) [PMID 33961781]; NEK1 (BioGRID) [PMID 33961781]; NEK4 (BioGRID) [PMID 33961781]; NEPRO (BioGRID) [PMID 33961781]; NFRKB (BioGRID) [PMID 33961781].
TMEM74 interacts with OBSL1 (BioGRID) [PMID 33961781]; PCDH9 (BioGRID) [PMID 33961781]; PIK3C2A (BioGRID) [PMID 33961781]; PIK3CA (BioGRID) [PMID 33961781]; PIK3CB (BioGRID) [PMID 33961781]; PLD1 (BioGRID) [PMID 33961781]; PLD2 (BioGRID) [PMID 33961781]; POMGNT2 (BioGRID) [PMID 33961781]; PUSL1 (BioGRID) [PMID 33961781]; RAB5IF (BioGRID) [PMID 33961781]; RABEP1 (BioGRID) [PMID 33961781]; RABEP2 (BioGRID) [PMID 33961781]; RABGEF1 (BioGRID) [PMID 33961781]; RALGAPB (BioGRID) [PMID 33961781]; RBM14 (BioGRID) [PMID 33961781]; RNF149 (BioGRID) [PMID 33961781]; RRP12 (BioGRID) [PMID 33961781]; SAMD1 (BioGRID) [PMID 33961781]; SEC62 (BioGRID) [PMID 33961781]; SLC12A9 (BioGRID) [PMID 33961781]; SLC26A2 (BioGRID) [PMID 33961781]; SLC30A5 (BioGRID) [PMID 33961781]; SLC35F5 (BioGRID) [PMID 33961781]; SLC4A7 (BioGRID) [PMID 33961781]; SNX17 (BioGRID) [PMID 33961781].
TMEM74 interacts with SNX27 (BioGRID) [PMID 33961781]; SPCS1 (BioGRID) [PMID 32296183]; SPECC1 (BioGRID) [PMID 33961781]; SPRTN (BioGRID) [PMID 33961781]; STX10 (BioGRID) [PMID 33961781]; STX5 (BioGRID) [PMID 33961781]; STX6 (BioGRID) [PMID 33961781]; STX8 (BioGRID) [PMID 33961781]; TAB1 (BioGRID) [PMID 33961781]; TAB2 (BioGRID) [PMID 33961781]; THAP11 (BioGRID) [PMID 33961781]; TMEM42 (IntAct/BioGRID) [PMID 32296183]; TOM1L1 (BioGRID) [PMID 33961781]; TRO (BioGRID) [PMID 33961781]; UBXN6 (BioGRID) [PMID 33961781]; UTP20 (BioGRID) [PMID 33961781]; VTI1A (BioGRID) [PMID 33961781]; VTI1B (BioGRID) [PMID 33961781]; WDR44 (BioGRID) [PMID 33961781]; XPR1 (BioGRID) [PMID 33961781]; ZC3H3 (BioGRID) [PMID 33961781]; ZDHHC18 (BioGRID) [PMID 33961781]; ZDHHC9 (BioGRID) [PMID 33961781]; ZMYM1 (BioGRID) [PMID 33961781]; ZNF146 (BioGRID) [PMID 33961781].